# central nervous system myelin formation

Organism: Macaca mulatta
Source: Gene Ontology annotations
Aspect: biological process
Evidence codes: IEA electronic annotation

The process in which the wraps of cell membrane that constitute myelin are laid down around an axon by an oligodendrocyte in the central nervous system.

Genes annotated directly (3):
- CNTN1 (contactin 1): involved in, IEA
- MIOS (meiosis regulator for oocyte development): involved in, IEA
- TENM4 (teneurin transmembrane protein 4): involved in, IEA

Identifier: GO:0032289
Synonyms: central nervous system myelin sheath formation; myelin formation in central nervous system
Parent terms: is a myelin assembly; part of central nervous system myelination
